Apoptosis suppressors, FerrDb: gene and evidence
Organism: Homo sapiens

TNFRSF6B: GOBP: negative regulation of apoptotic process [TNFRSF6B inhibits Apoptosis; go]
PAX8: GOBP: negative regulation of apoptotic process [PAX8 inhibits Apoptosis; go]
PRDM9: GOBP: negative regulation of apoptotic process [PRDM9 inhibits Apoptosis; go]
CTH: GOBP: negative regulation of apoptotic process [CTH inhibits Apoptosis; go]
FGF21: GOBP: negative regulation of apoptotic process [FGF21 inhibits Apoptosis; go]
AVEN: GOBP: negative regulation of apoptotic process [AVEN inhibits Apoptosis; go]
BIRC6: GOBP: negative regulation of apoptotic process [BIRC6 inhibits Apoptosis; go]
TCIM: GOBP: negative regulation of apoptotic process [TCIM inhibits Apoptosis; go]
NNT: GOBP: negative regulation of apoptotic process [NNT inhibits Apoptosis; go]
AIPL1: GOBP: negative regulation of apoptotic process [AIPL1 inhibits Apoptosis; go]
BAG6: GOBP: negative regulation of apoptotic process [BAG6 inhibits Apoptosis; go]
GRK5: GOBP: negative regulation of apoptotic process [GRK5 inhibits Apoptosis; go]
MTRNR2L11: GOBP: negative regulation of apoptotic process [MTRNR2L11 inhibits Apoptosis; go]
FAIM2: GOBP: negative regulation of apoptotic process [FAIM2 inhibits Apoptosis; go]
PLAC8: GOBP: negative regulation of apoptotic process [PLAC8 inhibits Apoptosis; go]
EVI2B: GOBP: negative regulation of apoptotic process [EVI2B inhibits Apoptosis; go]
HAND2: GOBP: negative regulation of apoptotic process [HAND2 inhibits Apoptosis; go]
PSME3: GOBP: negative regulation of apoptotic process [PSME3 inhibits Apoptosis; go]
TREM2: GOBP: negative regulation of apoptotic process [TREM2 inhibits Apoptosis; go]
NME5: GOBP: negative regulation of apoptotic process [NME5 inhibits Apoptosis; go]
RPS3A: GOBP: negative regulation of apoptotic process [RPS3A inhibits Apoptosis; go]
MTRNR2L13: GOBP: negative regulation of apoptotic process [MTRNR2L13 inhibits Apoptosis; go]
CAV1: GOBP: negative regulation of apoptotic process [CAV1 inhibits Apoptosis; go]
RRN3: GOBP: negative regulation of apoptotic process [RRN3 inhibits Apoptosis; go]
SOD2: GOBP: negative regulation of apoptotic process [SOD2 inhibits Apoptosis; go]
